Brugada syndrome
Homo sapiens, Enrichr library Rare Diseases GeneRIF ARCHS4 Predictions

Set type: genes associated with a disease
Resource: https://www.ncbi.nlm.nih.gov/gene/about-generif

Genes (200):
ABLIM1, ABLIM2, AC013461.1, ACO2, ACTN2, ADCY5, ADCY6, ADPRHL1, ADSS1, ALPK2, ALPK3, ANKRD1, ANKRD2, APOBEC2, ART3, ASB10, ASB11, ASB2, ATP1A2, ATP2A2, C10orf71, CACNA1C, CAMK2B, CAND2, CAP2,
CASQ1, CASQ2, CH17-472G23.4, CKM, CKMT2, CLIC5, CMYA5, COBL, COQ8A, CORIN, CORO6, COX6A2, CPT1B, CRIP2, CRY2, CSRP3, CTNNA3, DCAF6, DES, DHRS7C, DIRAS1, DUSP3, ENO3, FABP3, FBXO40,
FHL1, FHL2, FHOD3, FILIP1, FITM1, FXYD1, FYCO1, GOT1, GPD1L, HHATL, HRC, HSPB3, HSPB6, HSPB7, HSPB8, INPP5A, ITGA7, JPH2, KCNIP2, KCNJ12, KIF13A, KIF1C, KLHL31, KLHL38, LAMA2,
LDB3, LDHD, LIMS2, LMOD2, LRRC14B, LRRC2, LRRC39, LYNX1, MAP4, MAPRE3, MB, MFN2, MLIP, MRAS, MYADML2, MYBPC3, MYH6, MYH7, MYH7B, MYL3, MYL4, MYL7, MYLK3, MYO18A, MYO18B,
MYOM1, MYOM2, MYOM3, MYOZ2, MYPN, MYZAP, NDRG2, NDRG4, NEBL, NEXN, NMRK2, NNT, NPY6RP, NRAP, OBSCN, OGDH, PALM2AKAP2, PDE4DIP, PDLIM3, PDLIM5, PEBP4, PERM1, PFKM, PGAM2, PGM5,
PKP2, PLCL1, PLN, PLPP7, POPDC1, POPDC2, PPFIA4, PPP1R12B, PPP1R3A, PPP1R3C, PRKACA, PRSS42P, PRSS44P, PTP4A3, PYGM, RBM24, RCAN2, RHOQ, RP11-415I12.2, RPL3L, RPL7P3, RRAD, RYR2, S100A1, SAMD4A,
SCN1B, SCN5A, SGCA, SGCG, SH3BGR, SH3RF2, SHISA4, SLC25A4, SLC41A1, SLC4A3, SMCO1, SMPX, SMTNL2, SMYD1, SNTA1, SORBS1, SORBS2, SPEG, SPHKAP, SRL, STYXL2, SVIL, SYNM, SYNPO, SYNPO2L,
SYPL2, TACC2, TCAP, TECRL, TEF, TMEM38A, TMOD1, TNNC1, TNNI3, TNNI3K, TNNT2, TNS1, TOM1L2, TRDN, TRIM54, TRIM63, TSPAN9, TTN, TXLNB, UNC45B, USP13, WI2-1896O14.1, XIRP1, XIRP2, ZBTB47
